# suppurative otitis media

Organism: Danio rerio
Source: Alliance of Genome Resources disease annotations
Evidence codes: IEA electronic annotation

A otitis media which involves inflammation of the middle ear with infected effusion containing pus.

Associated genes (4):
- ifng1 (interferon gamma 1): marker via orthology, IEA based on IFNG (Hsa)
- tlr4ba (toll-like receptor 4b, duplicate a): marker via orthology, IEA based on TLR4 (Hsa)
- ifng1r (interferon gamma related): marker via orthology, IEA based on IFNG (Hsa)
- tlr2 (toll-like receptor 2): marker via orthology, IEA based on TLR2 (Hsa)

Identifier: DOID:11506
Synonyms: otitis media with effusion - purulent; Purulent Otitis Media
Parent terms: is a otitis media; is a Suppuration
